ZNF322 (zinc finger protein 322)
Homo sapiens, ChEA3, ARCHS4 co-expression library

Content: the 300 genes whose expression follows the factor's most closely across public RNA-seq samples

Co-expressed genes (300):
ZNF322P1, ANKRD18CP, FNBP1L, FZD3, SCAMP1, SLC16A1, HDAC2, TERF1, ENAH, SRP9, CXADR, USP44, NREP, KLHL23, CD24, SEMA6A, SINHCAF, CDH2, RCN2, SALL2, POLR3G, IDH1, MORF4L1, HMGCR, CRIPTO,
L1TD1, TUBB2B, ZIC2, PFN2, MYH10, TUBA1A, LARP7, ARPC1B, RFX3, MYEF2, ANXA11, HACD3, CBX5, TMEM167A, HELLS, PHF6, ACVR2B, KDM5B, HMGB3, ADGRL2, ZNF518A, ZNF608, NLGN4X, HLTF, PTPRG,
MSH2, QSER1, HNRNPA1, ARHGDIB, SUMO2, EXOC5, RO60, ZIC5, LRRN1, B2M, TRIM2, ZNF770, FUBP1, TMSB15A, TTC3, WNK3, PFN1, MORF4L2, SET, HNRNPDL, CYBA, MAGED4B, YWHAE, MLLT11, WSB1,
XRCC5, NUDT21, ZIC3, GSTA4, BCAT1, TIA1, GULP1, SEPTIN2, GMFG, TAGLN2, ADH5, HMGCS1, SH3BGRL3, SQLE, ZNF512, BTF3L4, FZD7, ABI2, PARG, RBM12B, ZNF260, OR2C3, MSMO1, TCAF1, CRMP1,
HSPA13, CCNG1, TCEAL8, ZNF532, EXTL2, RPRD1A, CECR2, LIN28B, PRIM2, TRIM71, RBFOX2, MPDZ, EMP3, OAZ1, CNMD, EFHD2, LDHB, CIBAR1, DPYSL5, GABRB3, PSIP1, AUTS2, MVP, RAC2, PCDHB2,
CAND1, G3BP1, SNRPN, AASDHPPT, FKBP3, TUBB3, TSPO, PAICS, FXYD5, ZNF738, ZNF281, PANK3, DPP7, TAOK1, HSDL1, HLA-E, AASS, NIPSNAP1, HCLS1, MAP2K3, RIN3, CAPZB, ARPC2, UBE2V2, TGFB1,
TET1, VAMP8, MRPL42, CEP170, MFAP2, VASH2, ZNF146, FDFT1, AK4, PRKCI, ZYX, KLHL7, G3BP2, CYP51A1, GSTK1, IGF2BP1, SALL4, ROBO1, TNPO1, SMARCAD1, NUCKS1, RBBP4, MIB1, DYNC1I2, IGF2BP3,
KCNT2, MAP2, CIB1, CBX1, NR6A1, CCND3, RHOG, LAPTM5, TRABD, SMARCA1, CASK, SSB, TUBB, PPP6R1, PTPN13, NBPF5P, ARHGAP4, RUFY3, EPB41L5, HNRNPC, ELOVL6, KNOP1, NPM1, PIK3R3, SOX2,
PJA2, PRPF40A, UCHL1, STMN1, ZNF254, ANOS1, LRP6, N4BP2, ST8SIA2, STAT6, CREB1, PARVG, PSME1, NAP1L1, LCP2, ZC2HC1A, BCL3, DNM2, GDAP1, CHML, PLS3, DAZAP2, MAGI1, FRAS1, ARL5B,
ATAD1, PAPSS1, XPO1, ARHGEF1, FERMT3, MACROH2A2, PLP2, FEM1B, USO1, MSANTD3-TMEFF1, ADAMTS19, PJA1, BEND3, CD53, TUB, FBRS, SHKBP1, NINL, SOX11, GTF2I, RNH1, CCDC112, INPP5D, RCN1, PCED1B,
ARHGAP45, ATP6V0C, ZNF24, VMA21, HCST, CACHD1, FAM91A1, TSPAN6, UNC13D, GSDMD, RAB5C, NR1H2, CASP8AP2, SRSF11, LRRC7, LARS1, ZFP90, UGP2, MAGED1, GPSM3, NBPF1, STXBP2, STK10, PSMB10, TCIRG1,
TMTC3, CAPRIN1, CTNNB1, RELB, ORC3, CSNK2A1, MAPK6, ADGRE5, YES1, TMBIM1, JADE1, HSBP1, SIPA1, WBP2, TLE5, SH3KBP1, PTPN6, LIN28A, DHX40, PRR13, DCLK1, EHBP1L1, TMEM97, KIF21A, VRTN
